Disease: oral mucosa leukoplakia
Species: Xenopus tropicalis
Database: Alliance of Genome Resources disease annotations
Description: A mouth disease that is characterized by a white patch or plaque that develops in the oral cavity and is strongly associated with smoking.
Identifier: DOID:9655
Synonyms: Keratosis, Oral; mouth mucous membrane leukoplakia; Oral Leukokeratoses; Oral Leukokeratosis; Oral Leukoplakia; Oral Leukoplakias
Parent terms: is a mouth disease; is a Leukoplakia; is a Mouth Neoplasms
Evidence codes: IEA electronic annotation

Associated genes (14):
- atm (ATM serine/threonine kinase): marker via orthology, IEA based on ATM (Hsa)
- axin2 (axin 2): marker via orthology, IEA based on AXIN2 (Hsa)
- bcl2 (B-cell CLL/lymphoma 2): marker via orthology, IEA based on Bcl2 (Rno)
- cdkn1a (cyclin-dependent kinase inhibitor 1A): marker via orthology, IEA based on CDKN1A (Hsa) | implicated via orthology, IEA based on CDKN1A (Hsa)
- ercc2 (excision repair cross-complementation group 2): implicated via orthology, IEA based on ERCC2 (Hsa)
- gstm1 (glutathione S-transferase mu 1): implicated via orthology, IEA based on GSTM1 (Hsa)
- gstt1 (glutathione S-transferase theta 1): implicated via orthology, IEA based on GSTT1 (Hsa)
- h2ac16 (H2A clustered histone 16): marker via orthology, IEA based on H2AX (Hsa)
- h2ax (H2A.X variant histone): marker via orthology, IEA based on H2AX (Hsa)
- h2ax.2 (H2A.X variant histone, gene 2): marker via orthology, IEA based on H2AX (Hsa)
- snai1 (snail family zinc finger 1): marker via orthology, IEA based on SNAI1 (Hsa)
- tp53 (tumor protein p53): marker via orthology, IEA based on TP53 (Hsa), Tp53 (Rno) | implicated via orthology, IEA based on Tp53 (Rno)
- XB22062350 (provisional ortholog of N-acetyltransferase 2): implicated via orthology, IEA based on NAT2 (Hsa)
- xrcc1 (X-ray repair complementing defective repair in Chinese hamster cells 1): implicated via orthology, IEA based on XRCC1 (Hsa)
